# xanthine catabolic process

Organism: Aspergillus nidulans FGSC A4
Source: Gene Ontology annotations
Aspect: biological process
Evidence codes: IBA biological aspect of ancestor; ISS sequence or structural similarity

The chemical reactions and pathways resulting in the breakdown of xanthine, 2,6-dihydroxypurine, a purine formed in the metabolic breakdown of guanine but not present in nucleic acids.

Genes annotated directly (2):
- ANIA_10081 (TauD/TfdA family dioxygenase): involved in, IBA
- hxA (xanthine dehydrogenase hxA): involved in, ISS

Identifier: GO:0009115
Synonyms: xanthine breakdown; xanthine catabolism; xanthine degradation
Parent terms: is a purine nucleobase catabolic process; is a xanthine metabolic process
